# positive regulation of protein glycosylation (GO:0060050)

Organism: Mus musculus
Source: miEAA, GO Annotations indirect mature

microRNAs (14):
mmu-miR-10a-5p, mmu-miR-10b-5p, mmu-miR-15a-5p, mmu-miR-214-3p, mmu-miR-26a-5p, mmu-miR-297a-5p, mmu-miR-3076-3p, mmu-miR-331-3p, mmu-miR-339-5p, mmu-miR-3475-3p, mmu-miR-3971, mmu-miR-541-5p, mmu-miR-706, mmu-miR-761
